peptidyl-glutamic acid carboxylation
Mus musculus, Gene Ontology annotations

The gamma-carboxylation of peptidyl-glutamic acid; catalyzed by the vitamin K dependent gamma-glutamyl carboxylase.

Identifier: GO:0017187
Parent terms: is a peptidyl-glutamic acid modification; is a protein carboxylation
Aspect: biological process
Evidence codes: IMP mutant phenotype; ISO sequence orthology; ISS sequence or structural similarity

Genes annotated directly (3):
- Ggcx (gamma-glutamyl carboxylase): involved in, IMP (part of protein maturation) PMID:17327402; ISO
- Vkorc1 (vitamin K epoxide reductase complex, subunit 1): involved in, ISS; ISO
- Vkorc1l1 (vitamin K epoxide reductase complex, subunit 1-like 1): involved in, ISS; ISO
